Organism: Homo sapiens
Source: miEAA, NPInter mature

microRNAs (2):
hsa-miR-876-3p, hsa-miR-3167

microRNA set: PDF
